GO term: inositol-1,3,4,5,6-pentakisphosphate 2-kinase activity
Species: Macaca mulatta
Database: Gene Ontology annotations
Description: Catalysis of the reaction: 1D-myo-inositol 1,3,4,5,6-pentakisphosphate + ATP = 1D-myo-inositol hexakisphosphate + ADP + H+.
Identifier: GO:0035299
Synonyms: inositol pentakisphosphate 2-kinase activity
Parent terms: is a inositol pentakisphosphate kinase activity
Aspect: molecular function
Evidence codes: IBA biological aspect of ancestor; IEA electronic annotation

Genes annotated directly (1):
- IPPK (inositol-pentakisphosphate 2-kinase): enables, IEA; IBA
